# ICX5609094

Organism: Homo sapiens
Source: Probes & Drugs

Targets (4):
- SLC22A1 (solute carrier family 22 member 1): biochemical pActivity 8.7
- ADRA1B (adrenoceptor alpha 1B): biochemical pActivity 6.5
- ADRA1A (adrenoceptor alpha 1A): biochemical pActivity 7.2
- PDE5A (phosphodiesterase 5A): cellular pActivity 8.55
